Organism: Dictyostelium discoideum
Source: Gene Ontology annotations
Aspect: cellular component
Further genes annotated only to more specific terms: 600
Evidence codes: IEA electronic annotation

Genes annotated directly (2):
- DDB_G0293504 (hypothetical protein): located in, IEA
- trap1 (heat shock protein Hsp90 family protein): located in, IEA

GO term: intracellular organelle lumen
An organelle lumen that is part of an intracellular organelle.
Identifier: GO:0070013
Parent terms: is a organelle lumen; part of intracellular organelle
Child terms with annotated genes: mitochondrial matrix (126); endoplasmic reticulum lumen (13); microbody lumen (8); organelle envelope lumen (19); nuclear lumen (433); cytoplasmic vesicle lumen (5)
